Organism: Homo sapiens
Source: Harmonizome dataset COMPARTMENTS Text-mining Protein Localization Evidence Scores
Set type: cellular component
Association: protein-cellular component associations from automated text-mining of biomedical literature
Measurement: association by text-mining

Genes (25):
- ITGA7 (integrin subunit alpha 7)
- NMRK2 (nicotinamide riboside kinase 2)
- LAMB2 (laminin subunit beta 2)
- DMD (dystrophin)
- DAG1 (dystroglycan 1)
- LAMA2 (laminin subunit alpha 2)
- FN1 (fibronectin 1)
- ADAM9 (ADAM metallopeptidase domain 9)
- ADAM2 (ADAM metallopeptidase domain 2)
- FHL2 (four and a half LIM domains 2)
- TLN1 (talin 1)
- GAL (galanin and GMAP prepropeptide)
- SGCD (sarcoglycan delta)
- NRCAM (neuronal cell adhesion molecule)
- MAP2K1 (mitogen-activated protein kinase kinase 1)
- TNC (tenascin C)
- SLC18A3 (solute carrier family 18 member A3)
- PXN (paxillin)
- UTRN (utrophin)
- VCL (vinculin)
- ILK (integrin linked kinase)
- CD44 (CD44 molecule (IN blood group))
- LGALS3 (galectin 3)
- MET (MET proto-oncogene, receptor tyrosine kinase)
- GDNF (glial cell derived neurotrophic factor)

Gene set: integrin alpha7-beta1 complex
An integrin complex that comprises one alpha7 subunit and one beta1 subunit. (Gene Ontology, GO_0034677)
